Organism: Homo sapiens
Source: Harmonizome dataset GO Cellular Component Annotations 2025
Set type: cellular component
Association: gene-cellular component associations from curated gene annotations
Measurement: association by literature curation

Genes (135):
CRAT, CD33, TYSND1, IMPDH2, ECI2, PEX5, SZT2, PEX11G, KCNIP4, HSDL2, ACAD11, HAO2, DHRS4, PEX7, LACC1, SLC25A17, ABCD2, GSTK1, PEX10, POMC, HMGCL, ACOT2, DNM1L, PEX14, DHRS4L2,
PXT1, ACOT8, MIURF, PLAAT3, PMVK, MPV17L, PEX2, AMACR, PHYH, MLYCD, PRDX5, ACOT4, MAVS, AGPS, ABCD3, NUDT19, RIDA, TMEM135, FAR1, SYCP2, RAB8B, ABCD4, KRTAP11-1, PEX26, HSD17B4,
HAO1, ACBD5, FABP1, GRHPR, AGXT, ACOX2, ACOXL, PECR, MVK, ABCD1, ACAA1, NUDT17, SOD1, PEX19, FAR2, EHHADH, VWA8, IDI1, HMGCR, PEX6, IDH1, MFF, USP30, LONP2, ACOX1,
DECR2, ISOC1, VIM, MGAT4A, PXMP2, AOC1, NUDT7, GNPAT, BAAT, PEX5L, MVD, ATAD1, NANOS2, ATM, NUDT12, PXMP4, DEPP1, PEX13, PAOX, NBR1, TRIM37, MYO5A, FIS1, SLC27A2, FDPS,
MIEF2, PIK3C3, PEX11B, MAP2K2, DDO, PEX12, ACOX3, ALDH3A2, DAO, PIPOX, CROT, MPV17, IDI2, PEX16, SYT7, PNPLA8, MARF1, IDE, MUL1, EPHX2, ECH1, ZNF260, MGST1, GLYAT, PTGR3,
CRYM, TKT, CNOT1, GDAP1, CCDC33, DHRS7B, PEX11A, PJVK, PEX3, TTC1

Gene set: peroxisome
A small organelle enclosed by a single membrane, and found in most eukaryotic cells. Contains peroxidases and other enzymes involved in a variety of metabolic processes including free radical detoxification, lipid catabolism and biosynthesis, and hydrogen peroxide metabolism. (Gene Ontology, GO_0005777)
Link: http://amigo.geneontology.org/amigo/term/GO:0005777
